Organism: Gallus gallus
Source: Gene Ontology annotations
Aspect: biological process
Evidence codes: IEA electronic annotation

Genes annotated directly (2):
- MSX1 (msh homeobox 1): involved in, IEA
- PRICKLE1 (prickle planar cell polarity protein 1): involved in, IEA

GO term: embryonic nail plate morphogenesis
The process, occurring in the embryo, by which the anatomical structures of a nail plate are generated and organized. The nail plate is the hard and translucent portion of the nail, composed of keratin, and serves to protect the tips of digits.
Identifier: GO:0035880
Parent terms: is a embryonic morphogenesis; part of nail development; part of embryonic digit morphogenesis
